# Visual Impairment

Organism: Homo sapiens
Source: DisGeNET, curated associations
Class: Finding

Associated genes (7):
- ATXN7 (ataxin 7): score 0.40; CTD; 1 papers
- TTPA (alpha tocopherol transfer protein): score 0.40; CTD; 1 papers
- TSEN34 (tRNA splicing endonuclease subunit 34): score 0.40; CTD; 1 papers
- TSEN2 (tRNA splicing endonuclease subunit 2): score 0.40; CTD; 1 papers
- TSEN54 (tRNA splicing endonuclease subunit 54): score 0.40; CTD; 1 papers
- HK1 (hexokinase 1): score 0.30; GENOMICS_ENGLAND; 1 papers
- CLN6 (CLN6 transmembrane ER protein): score 0.30; CTD; 1 papers

UMLS: C3665347
